# response to high light intensity

Organism: Macaca mulatta
Source: Gene Ontology annotations
Aspect: biological process
Evidence codes: IEA electronic annotation

Any process that results in a change in state or activity of a cell or an organism (in terms of movement, secretion, enzyme production, gene expression, etc.) as a result of a high light intensity stimulus.

Genes annotated directly (1):
- SCN11A (sodium voltage-gated channel alpha subunit 11): involved in, IEA

Further genes annotated to more specific terms (1):
SLC24A4

Identifier: GO:0009644
Parent terms: is a response to light intensity
Child terms with annotated genes: cellular response to high light intensity (1)
